Organism: Drosophila melanogaster
Source: Alliance of Genome Resources curated wild-type expression

Genes expressed here (1):
- js (jiangshi): (adult stage, in situ reporter) PMID:35595239

Further genes annotated to more specific terms (7):
Gr68a Ir52a Ir52c Ir52d Ir56d shg stan

Structure: leg mechanosensory bristle
Any chaeta that is a part of the leg and is involved in the detection of mechanical stimuli.
Identifier: FBbt:00048080
Parent terms: is a leg sensillum; is a mechanosensory chaeta
Child terms with annotated genes: prothoracic leg mechanosensory bristle (5); metathoracic leg mechanosensory bristle (2); mesothoracic leg mechanosensory bristle (2)
